Disease: Cerebral Edema
Species: Homo sapiens
Database: DisGeNET, curated associations
UMLS: C0006114
Class: Pathologic Function

Associated genes (8):
- MMP9 (matrix metallopeptidase 9): score 0.30; CTD; 1 papers
- MYLK (myosin light chain kinase): score 0.30; CTD; 1 papers
- NOS2 (nitric oxide synthase 2): score 0.30; CTD; 1 papers
- PLAU (plasminogen activator, urokinase): score 0.30; CTD; 1 papers
- S100B (S100 calcium binding protein B): score 0.30; CTD; 1 papers
- TNF (tumor necrosis factor): score 0.30; CTD; 1 papers
- NTN1 (netrin 1): score 0.30; CTD; 1 papers
- MYL9 (myosin light chain 9): score 0.30; CTD; 1 papers
